Bethlem myopathy 1B
Rattus norvegicus, Alliance of Genome Resources disease annotations

A Bethlem myopathy that has material basis in heterozygous, compound heterozygous, or homozygous mutation in the COL6A2 gene on chromosome 21q22.

Identifier: DOID:0061199
Synonyms: BTHLM1B
Parent terms: is a Bethlem myopathy; is a autosomal dominant disease; is a autosomal recessive disease
Evidence codes: IEA electronic annotation

Associated genes (1):
- Col6a2 (collagen type VI alpha 2 chain): implicated via orthology, IEA based on COL6A2 (Hsa)
